# PD232512

Organism: Homo sapiens
Source: Probes & Drugs

Targets (7):
- AMPC: biochemical pActivity 6.15
- MAPT (microtubule associated protein tau): biochemical pActivity 6.3
- NPC1 (NPC intracellular cholesterol transporter 1): biochemical pActivity 6.05
- POLB (DNA polymerase beta): biochemical pActivity 4.35
- RAB9A (RAB9A, member RAS oncogene family): biochemical pActivity 6.2
- RXFP1 (relaxin family peptide receptor 1): biochemical pActivity 4.4
- TDP1 (tyrosyl-DNA phosphodiesterase 1): biochemical pActivity 4.6
